Organism: Saccharomyces cerevisiae S288C
Source: Saccharomyces Genome Database phenotype annotations

Genes whose perturbation gives this phenotype (2):
- DAK1 (dihydroxyacetone kinase): null, classical genetics PMID:17890650
- DAK2 (dihydroxyacetone kinase): null, classical genetics PMID:17890650

Phenotype: resistance to chemicals: decreased (dihydroxyacetone)
Parent terms: is a resistance to chemicals: decreased
